methylenetetrahydrofolate dehydrogenase (NAD+) activity
Xenopus laevis, Gene Ontology annotations

Catalysis of the reaction: (6R)-5,10-methylene-5,6,7,8-tetrahydrofolate + NAD+ = (6R)-5,10-methenyltetrahydrofolate + NADH.

Identifier: GO:0004487
Parent terms: is a oxidoreductase activity, acting on the CH-NH group of donors, NAD or NADP as acceptor
Aspect: molecular function
Evidence codes: IEA electronic annotation

Genes annotated directly (2):
- mthfd2.L (methylenetetrahydrofolate dehydrogenase (NADP+ dependent) 2, methenyltetrahydrofolate cyclohydrolase L homeolog): enables, IEA
- mthfd2l.S (methylenetetrahydrofolate dehydrogenase (NADP+ dependent) 2 like S homeolog): enables, IEA
